Organism: Mus musculus
Source: Alliance of Genome Resources curated wild-type expression
Aspect: anatomical structure

Genes expressed here (3):
- Foxc2 (forkhead box C2): (TS15, RNA in situ) PMID:9409679
- Tbx1 (T-box 1): (TS17, knock-in reporter) PMID:16284121
- Tcf21 (transcription factor 21): (TS15, RNA in situ) PMID:9733105

Structure: 3rd branchial arch mesenchyme derived from head mesoderm
Identifier: EMAPA:16403
Parent terms: is a branchial arch mesenchyme derived from head mesoderm; part of 3rd branchial arch mesenchyme
